# negative regulation of dendrite development

Organism: Homo sapiens
Source: miEAA, miRPathDB GO Biological process mature

microRNAs (2):
hsa-miR-376c-3p hsa-miR-145-5p
